ZNF613 (zinc finger protein 613)
Homo sapiens, ChEA3 tissue library, fibroblast

Content: genes co-expressed with the factor in samples of this tissue

Co-expressed genes (300):
DNAJC19P7, RP11-162O12.1, CCL22, C5AR1, FRMPD1, FRG2, AC016712.1, ECT2L, CTD-2547L16.3, RP13-672B3.2, XTBD1P3, SNX29P2, ZBTB8B, RP11-467N20.6, KCNH6, ANKRD45, CYP17A1, ART3, RP11-483G21.3, RP11-318G8.2, C6orf141, SLC13A5, G6PC2, LRG1, TBC1D27P,
ANXA13, RP11-58E21.1, SPMIP8, PPIL3, SCN3B, CCDC88B, PLA2G2D, RP11-270M14.1, KCNJ11, ZIK1P1, MPV17L, EXOC3L2, WNT9B, HSPD1P14, RP11-52B19.10, AL353898.1, SEC14L4, GPR132, CR1, STAP2, CYTH4, SENP7, SPATA31A7, TMC8, AC074019.2,
RP11-531F16.3, CYP1A2, FBXW10, NCCRP1, F2RL3, RP11-339B9.1, LRRC25, AL365202.1, ZNF169, ACAP1, CTC-260E6.12, C6orf163, STKLD1, AC009967.3, RPL21P122, TBX6, KRTAP9-6, SLC47A1, RP11-486A14.1, ELOCP33, BICDL1, KIR3DX1, ADA2, STMND1, ZNF674,
IL10, XXBAC-B476C20.10, TRIM64, NPHS1, TIAM2, RP11-231P20.2, AL645728.1, AC110926.4, RNF125, RP1L1, SHE, ARID4B, FUT1, GRAMD2A, C2orf81, GPR12, PRSS27, SLAMF6, CLNK, ZNF396, RP11-1348G14.1, ZNF283, PSMD10P2, ATP1A4, ZNF724,
CFAP418, ZNF442, GPRASP3, MAB21L3, GLTPP1, CFAP299, CDH17, TCF23, IGHVII-30-43, HOATZ, IL23R, FN3K, RPAIN, CTC-281F24.3, RP11-551L14.4, MPIG6B, CDC20B, CTD-2542C24.2, RP11-77H9.1, MED31, TTLL2, SLC9B1, FBXW12, CFAP97D1, KLHL35,
DNAAF1, ZNF486, MED18, DCDC1, BCL2L14, KCTD18, MTIF3, CD22, PIAS1, CEACAM22P, PINLYP, ZNF793, PRMT8, ASB11, LDHBP1, ISLR2, IKZF3, PRRG4, RP11-805L22.2, ARHGAP42P5, TXNDC8, MYO18A, KCNG4, ZFP14, A2ML1,
RPS6KL1, NDUFB5, PCDHB11, CYP2B6, NPM1P49, MLIP, WFDC8, MGC2752, VENTXP4, MTCO3P21, SPATA1, NR5A2, HSCB, ITGAL, CRYZL1, C12orf60, TTYH1, NECTIN4-AS1, SPN, MMP20, FCRL2, RPS6P20, ZNF675, AC156455.2, MYO1F,
AC063976.7, ATP6V0D2, SFMBT1, UPK1B, APTX, ANKRD36B, PDILT, OCLN, KHDC1, KRT83, IRGM, ZNF157, PSPN, UNGP1, YWHAQP5, HSD17B13, AC090154.1, RP11-454F8.2, SULT2A1, UGT1A1, GMFG, EPHA10, MSH5, CTCFL, IYD,
GEMIN6, BNIP3P26, TMEM105, SACK1F, CREG2, AC004824.1, AC004824.2, LRRC57, PLEKHH1, CACYBPP1, GCNT4, CCDC81, ZNF154, C1orf210, SIGLEC8, TMEM145, OTUD6A, IMMP1L, SKAP2, TMPRSS3, CATSPERG, CMB9-22P13.1, AC129778.2, HAMP, RDH13,
EBPL, FUT6, TBC1D30, SVOP, TRMT11, RP11-209M4.1, TIMM17A, AC008759.1, STX8, LAT2, CCDC30, AGBL4, RP5-1068B5.1, AGXT, NLRP12, SDR42E1, TMEM220, VAV1, ARHGDIG, EXPH5, PRSS40A, ABCC6, DNAH3, DIRAS2, RASSF6,
ZNF611, NYAP2, AIRE, SYNE4, OR7E39P, HCAR1, LY6G5B, PTPN3, ZNF620, RP11-307A17.2, UBE2D3P2, MRLN, DRC8, TRAPPC2, DAPL1, RP11-809N15.3, PYGM, PLIN5, PKD1L2, ZNF461, CLEC3A, CCDC62, MILR1, GIMAP2, SLC7A9,
MEFV, AC007347.1, MDS2, C2orf15, TRA2A, VSIG1, CELA2A, CD96, AC005086.2, SKP1P1, ACER1, BPIFB1, CHEK1, CTB-159G17.3, MANSC1, RP11-124D2.7, MS4A7, RASL10B, VSTM1, GIPR, RP11-515E23.1, DDX50P1, PLEKHD1, LRMDA, C1orf167
